microRNA set: positive regulation of telomeric DNA binding (GO:1904744)
Species: Homo sapiens
Database: miEAA, GO Annotations indirect mature

microRNAs (18):
- hsa-miR-208a-5p
- hsa-miR-208b-5p
- hsa-miR-2276-5p
- hsa-miR-331-3p
- hsa-miR-4279
- hsa-miR-4659a-3p
- hsa-miR-4659b-3p
- hsa-miR-5589-3p
- hsa-miR-5683
- hsa-miR-642a-3p
- hsa-miR-642a-5p
- hsa-miR-642b-3p
- hsa-miR-6845-3p
- hsa-miR-6875-3p
- hsa-miR-6881-3p
- hsa-miR-6892-3p
- hsa-miR-8485
- hsa-miR-877-3p
